Organism: Saccharomyces cerevisiae
Source: YeastEnrichr library KEGG 2019
Set type: genes taking part in a curated pathway

Genes (75):
- CKB1 (casein kinase 2 regulatory subunit CKB1)
- REX2 (Rex2p)
- CKB2 (casein kinase 2 regulatory subunit CKB2)
- NMD3 (ribosome-binding protein NMD3)
- POP3 (Pop3p)
- GAR1 (H/ACA snoRNP pseudouridylase subunit GAR1)
- MTR2 (Mtr2p)
- DIP2 (snoRNA-binding rRNA-processing protein DIP2)
- BMS1 (GTPase BMS1)
- MPP10 (rRNA-processing protein MPP10)
- UTP15 (snoRNA-binding rRNA-processing protein UTP15)
- CBF5 (pseudouridine synthase CBF5)
- HRR25 (serine/threonine protein kinase HRR25)
- EMG1 (18S rRNA pseudouridine methyltransferase)
- POP5 (RNA-binding protein POP5)
- NOP58 (RNA-processing protein NOP58)
- RIX7 (putative AAA family ATPase RIX7)
- NUG1 (RNA-binding GTPase NUG1)
- UTP22 (rRNA-processing protein UTP22)
- NOP1 (rRNA methyltransferase NOP1)
- NOP56 (snoRNP complex protein NOP56)
- UTP18 (Utp18p)
- RCL1 (rRNA-processing endoribonuclease)
- CKA1 (casein kinase 2 catalytic subunit CKA1)
- UTP8 (Utp8p)
- RMP1 (Rmp1p)
- PWP2 (snoRNA-binding rRNA-processing protein PWP2)
- NOB1 (rRNA-binding endoribonuclease)
- XRN1 (chromatin-binding exonuclease XRN1)
- AFG2 (AAA family ATPase AFG2)
- SNM1 (Snm1p)
- UTP5 (Utp5p)
- RNT1 (ribonuclease III)
- FAP7 (nucleoside-triphosphatase)
- NOP4 (mRNA-binding ribosome biosynthesis protein NOP4)
- UTP10 (snoRNA-binding rRNA-processing protein UTP10)
- KRE33 (ribosome biosynthesis protein KRE33)
- NOP10 (snoRNP complex protein NOP10)
- IMP3 (snoRNA-binding rRNA-processing protein IMP3)
- RIO1 (protein kinase RIO1)
- UTP9 (Utp9p)
- UTP13 (U3 snoRNA-associated protein UTP13)
- UTP6 (snoRNA-binding rRNA-processing protein UTP6)
- 15S_RRNA (15S ribosomal RNA)
- NOG2 (putative GTPase NOG2)
- FCF1 (rRNA-processing protein FCF1)
- RPP1 (RNA-binding RNA processing protein RPP1)
- POP4 (RNase P/RNase MRP complex subunit)
- POP7 (ribonuclease P/MRP protein subunit POP7)
- LSG1 (ribosome biogenesis GTPase LSG1)
- UTP21 (rRNA-processing protein UTP21)
- SNU13 (RNA binding protein SNU13)
- IMP4 (snoRNA-binding rRNA-processing protein IMP4)
- NAN1 (Nan1p)
- RRP7 (Rrp7p)
- REA1 (AAA family ATPase midasin)
- POP8 (ribonuclease P)
- RAT1 (ssRNA exonuclease RAT1)
- 21S_RRNA (21S ribosomal RNA)
- RIO2 (protein kinase RIO2)
- SDO1 (guanine nucleotide exchange factor SDO1)
- NOG1 (putative GTPase NOG1)
- RIA1 (GTPase RIA1)
- POP6 (ribonuclease P/MRP protein subunit POP6)
- CKA2 (casein kinase 2 catalytic subunit CKA2)
- GSP1 (Ran GTPase GSP1)
- TIF6 (translation initiation factor 6)
- RNH70 (Rnh70p)
- UTP4 (small subunit rRNA maturation protein UTP4)
- GSP2 (Ran GTPase GSP2)
- CRM1 (exportin CRM1)
- UTP14 (Utp14p)
- MEX67 (Mex67p)
- POP1 (ribonuclease P/MRP protein subunit POP1)
- NHP2 (snoRNA-binding protein NHP2)

Gene set: Ribosome biogenesis in eukaryotes
